Organism: Drosophila melanogaster
Source: FlyBase phenotype annotations (phenotypic class, or the anatomical structure affected)

Genes whose perturbation gives this phenotype (1):
- Marf1 (Meiosis regulator and mRNA stability factor 1): Marf1<null> (oogenesis stage S14) PMID:30279526

Phenotype: germ plasm
